Organism: Homo sapiens
Source: ChEA3 tissue library, lung
Content: genes co-expressed with the factor in samples of this tissue

Co-expressed genes (300):
BLTP1, LRBA, KMT2C, CEP350, UBR2, SETD2, HELZ, PHF3, ASH1L, ARFGEF1, SETX, BRAF, MAP3K2, BRWD1, SPG11, CHD2, MED13, HERC1, JMJD1C, CHD9, MYCBP2, LNPEP, DOP1A, XRN1, UTRN,
DMXL1, BPTF, ZBED6, ATAD2B, BICRAL, RC3H1, LATS1, VPS13C, CCDC186, PATJ, PARP14, EPB41, VCPIP1, AKAP9, DENND1B, ATOSA, ELK4, UBR3, USP34, PHIP, RP11-274B21.1, ATG2B, ZC3H11A, ITSN2, ZNF33A,
SMCHD1, WDFY3, MED13L, KDM7A, USP24, SOS2, VPS13D, AFF1, TRANK1, BAZ2B, RNF19A, KDM6A, NBEAL1, HIPK1, WNK1, MTRNR2L11, ATF7IP, TC2N, ZNF292, LYST, GOLGB1, MTR, PCNX1, DICER1, INO80D,
UBR1, ZNF678, BTAF1, PIKFYVE, ATRX, ATP8A1, PRDM2, LCOR, NSD1, EPC2, ITPR2, ATXN7, NIPBL, BRD10, BIRC6, MON2, GCC2, KDM5A, CNTRL, TET2, RANBP2, AKAP13, RALGAPA2, DYRK1A, TMEM14EP,
MPP7, SOS1, SCAF11, MTRNR2L1, CASD1, RAPGEF6, KANSL1, SCAF8, RNF213, SYNE1, SENP6, TUT4, ZDHHC21, SP3, ATXN1, PDE7A, IKZF2, BRWD3, SMG1P1, RASA2, ZMYM2, ZNF460, CHD6, ZNF236, PCM1,
FBXW7, AFTPH, HIPK3, NR2C2, LTN1, SMC5, NCOA1, KAT6B, DDX6, TNKS2, SMG1, TUT7, PRRC2C, DMTF1, KIDINS220, MBNL1, PDS5A, RB1CC1, FRYL, HIVEP1, LRRC37A4P, TRIP11, EP300, RBL2, TULP4,
ATM, MTRNR2L12, SORL1, NR3C2, VPS13A, ZBTB37, ANKHD1, ZNF644, CHD1, TRAPPC11, MAGI3, BDP1, MARF1, MAP3K1, FBXL4, N4BP2, WWP1, AKAP11, ZNF451, NKTR, EFCAB14, ARRDC3, UBN2, KDM4C, USP25,
RCOR3, MACF1, SF3B1, ZNF407, NF1, ERAP1, CPLANE1, NSD3, ZNF91, ZNF254, RP11-437B10.1, PRR14L, MDN1, MORC3, PHC3, RP11-1023L17.1, NBPF12, TTC3, AFF4, HECTD4, FAM13B, USF3, SMARCA2, ANKRD36, TBL1XR1,
RNF169, ARHGEF12, DOCK10, SNX13, ARHGAP12, NBPF19, RICTOR, CDK13, SP1, AC092881.1, TPP2, TRAPPC8, NIN, CDC42BPA, KLHL24, CCNT2, MED23, ANKRD12, LY75, YTHDC2, PARP8, OGT, SPATA13, ATP11B, CH17-472G23.4,
EMB, OFD1, CENPC, STRN, PURA, ARAP2, INPP4A, ERBIN, MYSM1, ITPR1, TENT5C, SON, CPEB4, ZNF33B, MGAT4A, SFMBT2, LPIN2, RIF1, MTRNR2L8, SLK, ERCC6L2, PHF20L1, SLC5A3, LPP, MGA,
BMP2K, PHKBP2, CAPN7, KMT2A, TRIP12, VPS54, BCLAF1, SEL1L3, PLCH1, HEATR5B, VPS13B, OSBPL8, DTX3L, ZMYM4, ARFGEF2, FBXO38, JAK2, ZBTB44, WDR26, RP1-224A6.8, CLASP1, AHR, PIK3CA, TASOR, PTPN13,
PPM1A, PUM2, RBM12B, COBLL1, RNPC3, RALGAPA1, NRSN1, MSL2, ZBTB41, MRTFB, KIAA0232, MCTP2, MYO6, CTC-250P20.1, RPL7P14, SYNRG, PPP4R3A, PBRM1, SESN3, ARHGEF38, AFDN, SYNJ1, CNOT6L, OXR1, SCYL2

Transcription factor: NCOA2 (nuclear receptor coactivator 2)
